regulation of kinetochore assembly
Homo sapiens, Gene Ontology annotations

Any process that modulates the rate, frequency, or extent of kinetochore assembly, the aggregation, arrangement and bonding together of a set of components to form the kinetochore, a multisubunit complex that is located at the centromeric region of DNA and provides an attachment point for the spindle microtubules.

Identifier: GO:0090234
Parent terms: is a regulation of chromosome organization; is a regulation of protein-containing complex assembly; is a regulation of organelle assembly
Regulates: regulates kinetochore assembly
Aspect: biological process
Evidence codes: IBA biological aspect of ancestor; IMP mutant phenotype

Genes annotated directly (3):
- RNF4 (ring finger protein 4): involved in, IMP PMID:20212317
- SENP6 (SUMO specific peptidase 6): involved in, IMP PMID:20212317; IBA
- TRAPPC12 (trafficking protein particle complex subunit 12): involved in, IMP PMID:25918224
